dicarboxylic acid transmembrane transporter activity
Mus musculus, Gene Ontology annotations

Enables the transfer of dicarboxylic acids from one side of a membrane to the other. A dicarboxylic acid is an organic acid with two COOH groups.

Identifier: GO:0005310
Parent terms: is a carboxylic acid transmembrane transporter activity
Child terms with annotated genes: 3-sulfino-L-alanine: proton, glutamate antiporter activity (2); glutamate-gated receptor activity (18); L-glutamate transmembrane transporter activity (17); folic acid transmembrane transporter activity (3); bilirubin transmembrane transporter activity (1); alpha-ketoglutarate transmembrane transporter activity (6); methotrexate transmembrane transporter activity (2); C4-dicarboxylate transmembrane transporter activity (16); sodium:dicarboxylate symporter activity (8); oxalate transmembrane transporter activity (10)
Aspect: molecular function
Evidence codes: IEA electronic annotation; ISO sequence orthology

Genes annotated directly (2):
- Slc13a3 (solute carrier family 13 (sodium-dependent dicarboxylate transporter), member 3): enables, ISO; IEA
- Slc25a10 (solute carrier family 25 (mitochondrial carrier, dicarboxylate transporter), member 10): enables, ISO

Further genes annotated to more specific terms (57):
- Slc46a1 (solute carrier family 46, member 1)
- Slc26a3 (solute carrier family 26, member 3)
- Slc17a6 (solute carrier family 17 (sodium-dependent inorganic phosphate cotransporter), member 6)
- Abcc2 (ATP-binding cassette, sub-family C member 2)
- Grid1 (glutamate receptor, ionotropic, delta 1)
- Grid2 (glutamate receptor, ionotropic, delta 2)
- Slc26a4 (solute carrier family 26, member 4)
- Grin1 (glutamate receptor, ionotropic, NMDA1 (zeta 1))
- Gria4 (glutamate receptor, ionotropic, AMPA4 (alpha 4))
- Slc22a6 (solute carrier family 22 (organic anion transporter), member 6)
- Ucp2 (uncoupling protein 2 (mitochondrial, proton carrier))
- Slc1a3 (solute carrier family 1 (glial high affinity glutamate transporter), member 3)
- Slc25a11 (solute carrier family 25 (mitochondrial carrier oxoglutarate carrier), member 11)
- Slc1a2 (solute carrier family 1 (glial high affinity glutamate transporter), member 2)
- Grik3 (glutamate receptor, ionotropic, kainate 3)
- Slc19a1 (solute carrier family 19 (folate transporter), member 1)
- Slc26a1 (solute carrier family 26 (sulfate transporter), member 1)
- Grik4 (glutamate receptor, ionotropic, kainate 4)
- Slc26a9 (solute carrier family 26, member 9)
- Slc25a1 (solute carrier family 25 (mitochondrial carrier, citrate transporter), member 1)
- Slc25a22 (solute carrier family 25 (mitochondrial carrier, glutamate), member 22)
- Slc25a32 (solute carrier family 25, member 32)
- Slc16a1 (solute carrier family 16 (monocarboxylic acid transporters), member 1)
- Gria2 (glutamate receptor, ionotropic, AMPA2 (alpha 2))
- Grin2c (glutamate receptor, ionotropic, NMDA2C (epsilon 3))
- Grik1 (glutamate receptor, ionotropic, kainate 1)
- Slc17a8 (solute carrier family 17 (sodium-dependent inorganic phosphate cotransporter), member 8)
- Slc26a10 (solute carrier family 26, member 10)
- Slc38a6 (solute carrier family 38, member 6)
- Slc1a1 (solute carrier family 1 (neuronal/epithelial high affinity glutamate transporter, system Xag), member 1)
- Slc1a6 (solute carrier family 1 (high affinity aspartate/glutamate transporter), member 6)
- Slc7a11 (solute carrier family 7 (cationic amino acid transporter, y+ system), member 11)
- Grin2b (glutamate receptor, ionotropic, NMDA2B (epsilon 2))
- Slc26a6 (solute carrier family 26, member 6)
- Slc22a7 (solute carrier family 22 (organic anion transporter), member 7)
- Slc25a12 (solute carrier family 25 (mitochondrial carrier, Aralar), member 12)
- Gria3 (glutamate receptor, ionotropic, AMPA3 (alpha 3))
- Slc1a5 (solute carrier family 1 (neutral amino acid transporter), member 5)
- Gria1 (glutamate receptor, ionotropic, AMPA1 (alpha 1))
- Slc1a7 (solute carrier family 1 (glutamate transporter), member 7)
- Grin3a (glutamate receptor ionotropic, NMDA3A)
- Slc13a2 (solute carrier family 13 (sodium-dependent dicarboxylate transporter), member 2)
- Slc25a21 (solute carrier family 25 (mitochondrial oxodicarboxylate carrier), member 21)
- Slc13a5 (solute carrier family 13 (sodium-dependent citrate transporter), member 5)
- Grin3b (glutamate receptor, ionotropic, NMDA3B)
- Slc26a2 (solute carrier family 26 (sulfate transporter), member 2)
- Slc26a5 (solute carrier family 26, member 5)
- Slc25a18 (solute carrier family 25 (mitochondrial carrier), member 18)
- Slc1a4 (solute carrier family 1 (glutamate/neutral amino acid transporter), member 4)
- Slc17a7 (solute carrier family 17 (sodium-dependent inorganic phosphate cotransporter), member 7)
- Slc26a8 (solute carrier family 26, member 8)
- Grik2 (glutamate receptor, ionotropic, kainate 2 (beta 2))
- Grin2d (glutamate receptor, ionotropic, NMDA2D (epsilon 4))
- Slc26a7 (solute carrier family 26, member 7)
- Grin2a (glutamate receptor, ionotropic, NMDA2A (epsilon 1))
- Slc25a13 (solute carrier family 25 (mitochondrial carrier, adenine nucleotide translocator), member 13)
- Grik5 (glutamate receptor, ionotropic, kainate 5 (gamma 2))
